Organism: Homo sapiens
Source: ChEA3 tissue library, breast
Content: genes co-expressed with the factor in samples of this tissue

Co-expressed genes (300):
ZNF556, CTD-3088G3.8, GEMIN6, ZNF665, LRRC57, CA5A, NLRP12, ZNF793, ZNF383, LRTOMT, ZNF674, NMNAT1, TSPAN10, MORN3, IGHVII-30-43, RPS6KA5, RP11-339B9.1, GTF2IP7, HYKK, ART4, HAP1, ZNF716, ZNF713, RP11-111M22.2, SLC7A14,
C5AR2, DRAXIN, EFCAB11, ZNF283, SAG, NPFFR1, ZNF835, TCF23, IDO2, C2orf81, ZNF506, RASEF, RP11-2I17.1, AC156455.2, RP11-169L17.3, ZBTB25, KIR3DX1, HINFP, OLA1P3, WDR31, C2orf92, ZNF396, BNIP3P28, FOXL2NB, CYB5R5,
CTB-134H23.3, RP11-153I24.5, MRPS17P1, RP11-231P20.2, CRX, PNLIPRP1, TMEM266, ATP1A4, NANOG, ZBTB8A, METTL2B, OR7D2, CCNB3P1, CHST6, AGBL4, CCDC38, MTFMT, IZUMO1, SEC14L6, TMEM192, SLC26A8, PKD1L2, SIGLEC8, ZNF850, PLCXD1,
DAPK2, TMEM236, RILPL2, ZNF844, NKAP, ZNF766, TMEM116, SLC35E3, PPP5D1P, KCNA7, SMIM31, MS4A10, KIF6, RP11-266I3.1, GPR82, LAIR1, ZNF765, MTCO1P25, WHAMM, MANSC1, RNF125, ELMOD1, RP11-308D16.2, CA14, FBXO48,
DNAH9, AC110926.4, GOLGA8R, RP11-15G8.1, GABPB2, CTD-2521M24.4, AC012454.4, ASB18, SLC25A34, NOS1, CFAP221, CHST12, ACBD7, LRRC36, ZNF677, LRMDA, ZNF345, ZKSCAN3, ASPA, DACT3, TRMT9B, CCDC158, AICDA, RP11-307A17.2, ZNF774,
SPACA9, PSPN, TNNT2, RAD51D, AP4S1, CEACAM22P, NME6, GTF2IRD2, CNR2, BCL2L14, AL354828.2, TLCD2, FRRS1L, LRRTM4, MCF2L2, NPHP1, HYAL4, SPN, UQCRHL, RASGRP3, KCTD19, SLC27A5, XPNPEP3, DPY19L2P2, IGHVII-20-3,
TCEANC2, LRRC2, ZNF321P, RP11-124D2.7, ZNF225, CROCCP3, TRIM73, ZNF70, AC025335.1, VSIG1, RP11-58E21.1, RP11-586D19.1, C17orf75, FRMPD1, FAM153B, CCDC150, EXD1, ZNF829, GALR1, ZIM3, ANKRD45, CATSPERG, RP11-444E17.6, DNAL1, PCDH11Y,
ZNF891, SLC4A5, ZNF684, ZNF549, SCAI, KCNG4, AC111200.2, MED9, MPLKIP, CCDC62, CCR4, SLC16A10, ZNF726, CHRNA7, CFAP74, LRRC74B, TLCD3B, IHO1, CDHR4, CERS5, CCL16, CASP16P, ATP6V0A2, RP11-455G16.1, MSANTD1,
OPRD1, YIPF4, ZNF154, IFT20, SPMIP8, MTO1, ATCAY, RP11-1016B18.1, HRH4, AP006285.1, AP006285.2, PRXL2C, CRPPA, RP11-365F18.3, ZNF490, RP1-296G17.3, ZBTB8B, MYOZ3, LRRN4CL, SCN3B, SFTPB, DAND5, AC105339.1, TMEM130, PCDHGA6,
ZNF583, CNKSR3, RP5-1000K24.2, ZNF347, BCL2L15, CLLU1, SLC25A16, SSBP2, FBXL18, TERB1, CEP112, C15orf40, AP005901.1, GATD1, RP11-15J10.8, CA5B, ZDHHC24, OPA3, CLNK, CCDC30, LYRM4, KLRD1, NSRP1, PRND, ZNF430,
CYP3A5, ODAPH, ZNF90P3, SLC24A4, TSLIG3C, LCTL, SNX29P2, FAAP24, CTC-281F24.3, CDH7, ZNF19, RP11-286N22.8, RP11-10O17.1, SLC5A5, BSND, PRKN, XKR4, WTIP, PCDHB1, CCDC142, ZNF620, MAST1, PAAF1, RP11-570L14.1, ATP1B4,
ZNF843, DDX25, EBPL, NOS2P3, ZNF445, C8orf34, OR51E2, CYP17A1, MDS2, PSMD10P2, LYRM7, TCERG1L, ZFP14, ABHD1, MTND2P12, SLC47A1, SLC36A2, CFAP92, RPS6P20, RSPH3, ACOT11, ZNF8, KIRREL3, ST3GAL2, AC016712.1

Transcription factor: ZNF554 (zinc finger protein 554)
